# RMG

Organism: Caenorhabditis elegans
Source: WormBase anatomy annotations

Neuron class of two motoneurons, which innervate muscles in the head via NMJs in the nerve ring.

Genes expressed here: enriched, WBPaper00061651 (46):
AH9.6, C16D9.9, cab-1, cal-8, del-8, egl-21, egl-3, F36G3.3, flp-14, flp-16, flp-21, flp-5, glb-10, K02F2.5, M01H9.3, M01H9.4, msa-1, nfki-1, nlp-10, nlp-101, nlp-46, nlp-56, nlp-63, nssp-13, nssp-23,
nssp-28, nssp-32, nssp-42, nssp-91, pdf-1, pgal-1, pghm-1, R12B2.8, rplp-1, rps-12, sbt-1, slc-17.1, slo-2, snt-7, sto-2, T04A6.1, T05C1.2, tbx-2, tct-1, unc-86, Y51H7C.3

Further genes annotated to more specific terms (201):
acbp-7, ace-3, acr-21, acy-2, aqp-5, asic-1, avr-15, best-19, C04F12.7, C06E7.2, C07F11.2, C08G5.6, C09E7.10, C16B8.4, C16D9.8, C17H1.1, C25A6.1, C30A5.4, C30G12.11, C34B4.3, C34F6.11, C37A5.11, C38C10.3, C39D10.11, C54H2.4,
cah-5, cam-1, ceh-100, ceh-13, ceh-20, ceh-21, ceh-30, ceh-38, ceh-39, ceh-41, ceh-44, ceh-48, ceh-58, ceh-74, ceh-82, ceh-88, ceh-89, crb-1, cyp-23A1, dkf-2, dmsr-6, dop-5, EGAP4.1, egl-13, egl-38,
egl-47, F07A5.4, F10C2.9, F10E9.10, F13D12.10, F16C3.3, F16F9.4, F19D8.2, F20A1.2, F20B6.4, F22B7.1, F22H10.6, F45H10.5, F53B1.3, F56F11.1, F57C9.6, F57H12.5, F58H1.7, fbxa-24, fbxb-70, flp-1, flp-8, fmi-1, frpr-10, frpr-18,
frpr-3, frpr-5, frpr-6, frpr-9, gar-1, gar-3, gcy-34, gcy-35, glb-19, glr-1, glr-4, glr-5, gnrr-2, gnrr-6, goa-1, H35B03.1, hot-3, hot-4, hot-7, hpo-30, hsp-16.21, hst-3.2, igcm-4, ilcr-1, ilcr-2,
irk-1, K01A6.6, K02E10.7, K06H7.1, K09E9.1, K10D3.8, kvs-5, lgc-12, lgc-4, lgc-41, lgc-53, lgc-54, lgc-58, lgmn-1, lin-18, lin-41, linc-19, linc-42, linc-94, lron-6, M01H9.10, madd-4, malt-1, ncs-1, nep-11,
nhr-187, nhr-6, nlp-14, nlp-47, nlp-79, npr-1, npr-11, npr-13, npr-3, npr-36, npr-4, npr-45, npr-5, nssp-33, nssp-56, nssp-8, octr-1, pde-1, pik-1, pmk-2, pros-1, R07A4.2, R11F4.2, R13H7.2, rnp-9,
sax-3, sax-7, scl-19, sftd-3, shk-1, snt-2, snt-6, sol-2, somi-1, sox-2, sra-11, srab-12, sre-14, sre-4, srg-65, srsy-2, srt-53, sru-20, ssr-2, sto-6, str-166, str-168, sulp-1, T04A6.2, T05F1.15,
T05F1.7, T06F4.5, T08A9.13, tag-180, tag-89, tkr-1, tsp-20, twk-17, unc-62, unc-7, W02B8.1, W05G11.8, Y32G9B.1, Y38H6C.8, Y43F8C.11, Y47A7.2, Y51H7BR.8, Y57G11C.51, Y65B4A.2, Y73B3A.17, Y73B3A.2, zag-1, ZC404.15, ZC449.4, zig-8,
ZK863.1

Identifier: WBbt:0006842
Parent terms: is a nerve ring neuron; is a head motor neuron
Child terms with annotated genes: RMGR (42); RMGL (235)
